# Effector memory CD8+ T cell, Spleen, Colon Cancer

Organism: Mus musculus
Source: CellMarker 2.0
Tissue: Spleen
Condition: Colon Cancer

Marker genes (2):
- Ifng (interferon gamma): experiment (PMID 34912335)
- Cd8a (CD8 subunit alpha): experiment (PMID 34912335)

Cell Ontology: CL:0000913
Papers: Conditional Deletion of Pdcd1 Identifies the Cell-Intrinsic Action of PD-1 on Functional CD8 T Cell Subsets for Antitumor Efficacy. Frontiers in immunology 2021 (PMID 34912335)
